Organism: Xenopus laevis
Source: Alliance of Genome Resources disease annotations
Evidence codes: IEA electronic annotation

Associated genes (4):
- runx2.S (RUNX family transcription factor 2 S homeolog): implicated via orthology, IEA based on RUNX2 (Hsa)
- msx2.S (msh homeobox 2 S homeolog): implicated via orthology, IEA based on MSX2 (Hsa)
- msx2.L (msh homeobox 2 L homeolog): implicated via orthology, IEA based on MSX2 (Hsa)
- runx2.L (RUNX family transcription factor 2 L homeolog): implicated via orthology, IEA based on RUNX2 (Hsa)

Further genes annotated to more specific terms (1):
fig4.L

Disease: cleidocranial dysplasia
An osteochondrodysplasia that has material basis in mutations in the RUNX2 gene which results in undeveloped or absent located in clavicle along with delayed closing of fontanels in the located in skull.
Identifier: DOID:13994
Synonyms: CCD; CLCD1; cleidocranial digital dysostoses; cleidocranial digital dysostosis; cleidocranial dysostoses; cleidocranial dysostosis
Parent terms: is a autosomal dominant disease; is a osteochondrodysplasia; is a Craniofacial Abnormalities
Child terms with annotated genes: Yunis-Varon syndrome (1)
